Organism: Drosophila melanogaster
Source: Alliance of Genome Resources disease annotations
Evidence codes: IEA electronic annotation

Associated genes (22):
- CG14866 (uncharacterized protein): implicated via orthology, IEA based on CD209 (Hsa)
- Cht10 (Chitinase 10): implicated via orthology, IEA based on CHIT1 (Hsa)
- Cht11 (Chitinase 11): implicated via orthology, IEA based on CHIT1 (Hsa)
- Cht7 (Chitinase 7): implicated via orthology, IEA based on CHIT1 (Hsa)
- Cht8 (Chitinase 8): implicated via orthology, IEA based on CHIT1 (Hsa)
- cnc (cap-n-collar): implicated via orthology, IEA based on NFE2L2 (Hsa)
- Cyp18a1 (Cytochrome P450 18a1): implicated via orthology, IEA based on CYP2B6 (Hsa), CYP2C19 (Hsa)
- Cyp303a1 (Cytochrome P450 303a1): implicated via orthology, IEA based on CYP2B6 (Hsa), CYP2C19 (Hsa)
- Cyp304a1 (Cytochrome P450 304a1): implicated via orthology, IEA based on CYP2C19 (Hsa)
- Cyp305a1 (Cytochrome P450 305a1): implicated via orthology, IEA based on CYP2B6 (Hsa), CYP2C19 (Hsa)
- Hr3 (Hormone receptor 3): marker via orthology, IEA based on RORA (Hsa), RORC (Hsa)
- Hr96 (Hormone receptor-like in 96): implicated via orthology, IEA based on VDR (Hsa)
- lectin-24A (lectin-24A): implicated via orthology, IEA based on CD209 (Hsa)
- lectin-46Cb (lectin-46Cb): implicated via orthology, IEA based on CD209 (Hsa)
- Mvl (Malvolio): implicated via orthology, IEA based on SLC11A1 (Hsa)
- phtm (phantom): implicated via orthology, IEA based on CYP2B6 (Hsa)
- pll (pelle): marker via orthology, IEA based on IRAK3 (Hsa)
- Tehao (tehao): implicated via orthology, IEA based on TLR4 (Hsa); IEA based on TLR1 (Hsa), TLR2 (Hsa), TLR6 (Hsa)
- tfc (triforce): implicated via orthology, IEA based on CD209 (Hsa)
- Tl (Toll): implicated via orthology, IEA based on TLR4 (Hsa); IEA based on TLR1 (Hsa), TLR2 (Hsa), TLR6 (Hsa)
- Toll-9 (Toll-9): implicated via orthology, IEA based on TLR1 (Hsa), TLR2 (Hsa), TLR6 (Hsa)
- vn (vein): implicated via orthology, IEA based on NRG1 (Hsa)

Further genes annotated to more specific terms (38):
Adgf-A, Adgf-A2, Adgf-B, Adgf-C, Adgf-D, Adgf-E, AGBE, Akt, Atf3, cact, CG10226, CG10587, CG15528, conv, Cyp12a4, Cyp12a5, Cyp12b2, Cyp12c1, Cyp12d1-d, Cyp12d1-p, Cyp12e1, Cyp301a1, Cyp49a1, Egfr, FoxP,
GstT1, GstT2, GstT3, GstT4, Jra, lectin-24Db, Mdr49, Mdr50, Mdr65, Nos, Snmp1, Snmp2, Toll-4

Disease: tuberculosis
A primary bacterial infectious disease that is located in lungs, located in lymph nodes, located in pericardium, located in brain, located in pleura or located in gastrointestinal tract, has material basis in Mycobacterium tuberculosis, which is transmitted by droplets released into the air when an infected person coughs or sneezes.
Identifier: DOID:399
Synonyms: Bcg infection, tuberculoid, antibiotic-responsive; Koch's disease; Koch disease; Kochs Disease; mycobacterium tuberculosis; tuberculoses
Parent terms: is a primary bacterial infectious disease; is a Mycobacterium Infections; is a Disease Susceptibility
Child terms with annotated genes: extrapulmonary tuberculosis (14); pulmonary tuberculosis (52); multidrug-resistant tuberculosis (1)
